Organism: Homo sapiens
Source: Harmonizome dataset DISEASES Curated Gene-Disease Association Evidence Scores
Set type: disease
Association: gene-disease associations by integrating evidence from manual literature curation
Measurement: association by literature curation

Genes (360):
NEXN, IFIH1, LYST, SAMHD1, PORCN, ADAR, CACNA2D1, RSPH1, WRN, TAFAZZIN, GNRHR, XPA, MYO7A, SCN4B, LETM1, COL1A1, SMC3, TFAP2A, EP300, KRT6B, KCNH2, SHOX, MYOZ2, POLR1C, EDA,
SIX5, KCNJ5, HPS6, FOXL2, OCA2, COL5A2, LMNA, RECQL4, ACSL4, TSC2, CACNA1C, NRAS, COL4A3, ERCC3, SOX10, IFT80, ALMS1, TNNI3, FGF8, SH3BP2, ALDH3A2, TRIM32, MYL3, ACTN2, DUSP6,
TACR3, TCOF1, FGF17, KCNE1, DSG4, USH2A, CDKN1C, PKHD1, KRT86, DTNBP1, ARL6, ARID1B, CCDC40, FBN1, HBA2, POLR1D, MITF, BBS1, ALOXE3, SLC39A13, PTPN11, NF1, ERCC6, MKKS, KCNJ2,
HPS3, CACNA1S, SEMA3A, NEK8, KCNE5, BBS4, COL1A2, MYH7, KRT81, MYBPC3, ACAT1, ERCC4, WDR35, IGF2, DNAL1, PROK2, ERCC2, KIF7, GJA5, PKD2, UPF3B, FGFR2, SCN5A, COL4A5, TGFB2,
ZMYND10, COL4A4, ESCO2, BBS5, COL11A2, EDN3, FOXC1, ANOS1, MYL2, ZNF423, TREX1, AKAP9, CCDC28B, TTC21B, BCS1L, RNASEH2A, TSC1, DNAI2, CALR3, WDPCP, RNASEH2B, COL3A1, AGPS, PMS2, KRAS,
HBB, GNPAT, TGM1, NME8, PRKAB2, FLNB, USH1G, BRAF, SMAD3, EVC2, KRT83, B4GALT7, NPHP4, WFS1, MYH9, PITX2, PAX3, WT1, BBS12, ACP6, EDAR, DNAH11, KRT16, FLCN, LZTFL1,
COL5A1, BBS7, CCDC39, FGA, PRPS1, COMT, BLM, CFAP298, DNAAF11, EYA1, IFT122, SMC1A, KCNQ1, HPS1, MSX1, BDNF, EDNRB, TTC8, SPINK5, DNAH8, HPS5, ABCC6, ARID1A, HYDIN, PNPLA6,
ANKS6, CISD2, MED12, CFTR, PLOD1, SMAD4, BCL9, SDHD, NIPAL4, AAAS, NOD2, HBA1, ACTC1, CDKN2B, DNAAF1, TYR, NPHP3, ODAD2, KISS1, DNAI1, CTNND2, PMS1, TGFBR1, ACVRL1, CDKN2A,
BLOC1S3, FLRT3, KISS1R, CHST14, EDARADD, GNRH1, CDH23, ADGRV1, ATM, NSD2, B3GALT6, FGD1, DNAH5, FGB, CYP4F22, RBM8A, MLH3, RAF1, PTCH1, JPH2, COL2A1, CCNO, FMO5, PTEN, COL9A1,
HS6ST1, SNTA1, CHD7, ALOX12B, SDHB, HRAS, PCDH15, FGF10, UMOD, CEP290, CEP164, SMARCB1, TGFBR2, CAV3, RSPH9, XPNPEP3, EPCAM, TPM1, ERCC8, CYLD, ABCA12, FLNA, BBS9, CLRN1, IL17RD,
LIMK1, SMARCE1, NPHP1, F2, ALPL, KRT6A, ENG, TP53, SMARCA4, CHD1L, ADAMTS10, BAZ1B, KRT17, POR, RPGR, DNAAF3, FGFR3, MLH1, GJB6, CEP83, MSH6, RSPH4A, GLIS2, AP3B1, GJA8,
ADAMTS2, ERCC5, CREBBP, RNASEH2C, OCRL, BLOC1S6, HPS4, PLN, RPS6KA3, WDR19, HTT, RYR1, SIX1, PKD1, BBS10, CHEK2, GNAS, TCAP, KIT, PRKAG2, TTN, NF2, SOS1, GPHRB, SPRY4,
SNAI2, MKS1, MUTYH, RNF216, ODAD1, TBX1, LMX1B, DNAAF19, GTF2H5, IFT27, MSH2, DRC2, APC, COL11A1, SPAG1, OFD1, FGG, TMEM67, SLC16A2, NSMF, NBN, WDR11, SLC45A2, PEX7, USH1C,
PROKR2, KCNE2, DNAAF4, EVC, FGFR1, FKBP14, ANK2, NIPBL, TAC3, TYRP1, TNNT2, GJB2, ZNF169, IQCB1, XPC, PRKAR1A, DNAAF5, FMR1, SDCCAG8, DRC1, UBE3A, DDB2, MC1R, INVS, PAX6,
TNXB, WAS, CSRP3, CASK, VCL, DSE, COL9A2, BBS2, POLH, DNAAF2

Set: genetic disease
A disease that has_material_basis_in genetic variations in the human genome. (Human Disease Ontology, DOID_630)
